ZNF257 (zinc finger protein 257)
Homo sapiens, ChEA3 tissue library, all tissues

Content: genes co-expressed with the factor in samples of this tissue

Co-expressed genes (300):
RIPPLY3, TRIM73, ELOCP33, TMEM213, NPM1P32, AP4S1, FAAP24, ZNF506, TCF23, SAG, ZNF726, TRNT1, HSPA8P11, CCNB3P1, CRPPA, RP11-365F18.3, ZNF850, TSPAN10, CTD-2521M24.4, ZNF546, ZBTB25, USHBP1, FAM9B, C12orf60, C2orf92,
OLA1P2, PDE6A, FAM221A, OR7D2, KCNG4, RP5-1000K24.2, OLA1P3, ZBTB8B, ZBTB8A, CFAP92, RP11-15G8.1, PKD1L2, ZNF674, ZNF793, SPATS2, DOCK8-AS1, RP11-307A17.2, ZNF99, RASGEF1B, ZNF791, YWHAQP5, TARDBPP1, OPRM1, PRSS27, C1orf167,
ARL9, ANKS4B, ZNF527, TAPBP, HCAR1, AC156455.2, NUGGC, CA5A, C2orf81, TAF11, CHST12, NPM1P10, ABHD1, MTND4P30, ZNF713, IZUMO2, ZNF891, C9orf85, WNT9B, IDO2, SLC26A8, LHFPL5, ZNF626, RPL5P26, GALR1,
RP11-2I17.1, SHE, YBX1P6, CEACAM22P, MRPL57, ZNF70, AC005176.2, PLA2G4C, RP11-762H8.2, ZMYM5, AC000367.1, CRX, TRAPPC2, RP11-1348G14.1, RP11-347C12.3, CFAP97D1, MANSC1, OPRD1, RP11-44D5.1, RP1-164F3.8, AFMID, RP6-159A1.2, ZNF774, SLC19A4P, CYP3A43,
GEMIN6, C5AR2, RP3-499B10.3, AC016712.1, C17orf75, PDZD7, TRMT10B, RDH13, CATSPERG, LRMDA, TAF8, TSLIG3C, ARSG, ZNF382, INPP5B, ZNF843, DMC1, AL928654.7, RP11-617J18.1, RP11-286N22.8, SLC5A5, STRC, AC012454.4, NCMAP, MCF2L2,
LYPD5, AP006285.1, AP006285.2, AL354828.2, SLC36A2, RP11-34P1.1, PMCHL2, NICN1, MYL10, P2RX5-TAX1BP3, MARVELD3, CMC2, AC110926.4, ZNF620, PGBD4, MOGAT3, DHODH, CTD-2547L16.3, HAP1, MORN3, C6orf141, GABRA2, EPHA10, YTHDC1, APOOL,
CABP4, AFG2A, DISP2, CEP19, METTL2B, PDCD6IPP2, AMD1P4, CA6, CTC-281F24.3, DRC8, ALOX12P2, DAPK2, PCDHA9, TBX6, ZNF556, PPP5D1P, RP11-566K19.12, AS3MT, DPY30, KIAA1210, SH2D3A, RNF125, RP11-680E19.1, RPLP0P2, ZDHHC24,
STEEP1, MKRN9P, NANOG, SLC51A, KB-1980E6.2, ADGRD2, DAND5, RP11-64C12.3, ZNF273, KIR3DX1, RP11-89K11.1, ZNF583, RPS6KA5, HERC2P5, PATE1, RP11-229P13.2, METTL2A, OTOA, MTFMT, ZNF716, NANOGP1, HYKK, LDHBP1, ZNF675, ZNF439,
TMEM68, ZNF665, PABIR3, ZNF677, PSPN, ZNF486, VENTXP4, CHRM3, XPNPEP3, CENPK, HAUS6P2, PCDHB1, NPFFR1, NEK8, DSTNP2, RP11-153M7.3, CTD-2206N4.4, ZNF208, TANGO2, SLC24A4, RP11-624J6.2, RP11-153I24.5, SWSAP1, TMEM266, OTUD6A,
CCDC150, CMB9-22P13.1, FOXL2NB, NIFKP4, TBXA2R, CHEK2, RPL23AP87, PACRGL, CCDC158, SPACA6, RP11-111M22.2, GATD1, ZNF835, CHRM5, SLIRP-OT1, ZNG1F, FAM25A, PIWIL2, DFFB, ZNF639, GTF2IRD2, SNX29P2, EFCAB11, F2RL3, NEK5,
RP1L1, RP11-646I6.3, FUT2BP, RPS6P20, IL12RB1, PTCHD4, MPV17L, HERC2P8, NME6, ZNF788P, RBMXP1, PRR19, SLC35E3, AC009120.8, ARL17B, PHLPP2, SCAI, CCDC30, NDE1P2, TUBGCP4, UPB1, HAUS8, RP11-820K3.3, PLA2G4E, TUBAP1,
AC016716.1, RP1-34L19.1, RP4-791C19.1, EEF1A1P31, PDE4C, HYCC2, HNRNPA1P12, KLHL33, MPP4, ATG10, TRUB2, CATIP, LRTM1, RP11-74M13.4, FUT1, SUN3, SLC25A16, ZNF785, ZNF8, FUT2, TM7SF3, CSTL1, AC004813.1, RP11-515E23.1, BCL2L15
